# pericardial mesothelioma

Organism: Homo sapiens
Source: Harmonizome dataset DISEASES Text-mining Gene-Disease Association Evidence Scores
Set type: disease
Association: gene-disease associations from automated text-mining of biomedical literature
Measurement: association by text-mining

Genes (14):
- ERF (ETS2 repressor factor)
- CALB2 (calbindin 2)
- PTGER4 (prostaglandin E receptor 4)
- CD99 (CD99 molecule (Xg blood group))
- F8 (coagulation factor VIII)
- KRT19 (keratin 19)
- THBD (thrombomodulin)
- KRT7 (keratin 7)
- MB (myoglobin)
- ENO2 (enolase 2)
- HBA1 (hemoglobin subunit alpha 1)
- MPO (myeloperoxidase)
- HBA2 (hemoglobin subunit alpha 2)
- SMUG1 (single-strand-selective monofunctional uracil-DNA glycosylase 1)
